Organism: Xenopus tropicalis
Source: Alliance of Genome Resources disease annotations
Evidence codes: IEA electronic annotation

Associated genes (3):
- tnf (tumor necrosis factor): marker via orthology, IEA based on TNF (Hsa)
- il10 (interleukin 10): marker via orthology, IEA based on IL10 (Hsa)
- f2 (coagulation factor II, thrombin): implicated via orthology, IEA based on F2 (Hsa)

Disease: herpes zoster
A viral infectious disease that results in infection located in nerve fiber, has material basis in Human herpesvirus 3 (Varicellovirus humanalpha3), which reactivates after appearing as chickenpox in childhood. The virus is transmitted by direct contact with the rash, which can develop into chickenpox in newly-infected individuals. The infection has symptom rash which is followed by blisters, has symptom headache, has symptom fever, has symptom malaise, has symptom itching, has symptom burning pain, and has symptom paresthesia.
Identifier: DOID:8536
Synonyms: herpes zona; shingles; zona; zoster
Parent terms: is a nervous system disease; is a Varicella Zoster infection
